TfIIB (Transcription factor IIB) (part 1 of 3)
Drosophila melanogaster, GTRD 18.06

Method: at least one ChIP-seq meta-cluster of the factor in the promoter, -1000 to +100 bp from the transcription start site

Bound genes (7987):
128up, 14-3-3epsilon, 14-3-3zeta, 140up, 4E-T, 5PtaseI, a, a10, a6, Aasdh, Aatf, aay, Abca3, ABCB7, Abcd1, Abcd3, abd-A, Abd-B, Abi, Abl, abo, Abp1, abs, Ac13E, Ac76E,
Acadvl, Acat1, Acat2, Acbp1, Acbp2, Acbp3, ACC, AcCoAS, Ace, Acf, achi, Achl, Ack, Ack-like, Acn, ACOX1, Acox3, Acox57D-p, Acph-1, acs, Acsl, Acsx1R, Acsx2, Act42A, Act5C,
Actbeta, Actn, Actn3, ACXD, Acyp, Acyp2, Ada, Ada2a, Ada2b, Ada3, AdamTS-B, Adar, Adat1, Adck1, Adck5, ADD1, Adf1, Adgf-A, Adgf-A2, Adi1, AdipoR, Adk2, Adk3, adp, Adsl,
Adss, Aduk, Ae2, Aef1, Afg3l2, aft, Afti, AGBE, ago, AGO1, AGO2, AGO3, Agpat1, Agpat2, Agpat3, Agpat4, Agps, agt, Ahcy, AhcyL1, AhcyL2, AIF, AIMP1, AIMP2, AIMP3,
ais, Ak2, Ak3, Ak6, Akap200, AkhR, akirin, Akr1B, Akt, Aladin, AlaRS, AlaRS-m, Alas, alc, Ald1, Aldh, Aldh-III, Aldh7A1, Alg-2, Alg1, Alg11, Alg12, Alg13, Alg14, Alg2,
Alg3, Alg7, Alg9, Alh, alien, ALiX, AlkB, Alms1a, Alp1, Alp12, alph, alpha-Cat, alpha-Catr, alpha-Est1, alpha-Est10, alpha-Est2, alpha-Est3, alpha-Est9, alpha-Man-Ia, alpha-Man-Ib, alpha-Man-IIa, alpha-Man-IIb, alpha-PheRS, alpha-Spec, alpha4GT1,
alphaCOP, alphaKap4, alphaSnap, alphaTub84B, alphaTub84D, Alr, alt, Amacr, amn, amon, AMPdeam, Amph, AMPKalpha, amrt, Amun, amx, ana, ana1, ana2, ana3, Ance, anchor, Ank2, Ankle2, Ankrd49,
anne, anox, Anp, Ant2, Antp, AnxB10, AnxB11, AnxB9, aop, aos, Aos1, AOX1, AOX3, ap, AP-1-2beta, AP-1gamma, AP-1mu, AP-1sigma, AP-2alpha, AP-2mu, AP-2sigma, Apc, APC10, ApepP, aph-1,
aPKC, Apl, Aplip1, apolpp, Apoltp, app, APP-BP1, Appl, Aprt, Aps, apt, Apt1, Aptx, AQP, aralar1, Arc1, Arc2, Arc42, Archease, Arf1, Arf4, Arf6, ArfGAP1, ArfGAP3, Arfip,
Arfrp1, Argk1, Argk2, Arglu1, Argp, ArgRS, ArgRS-m, ari-1, ari-2, Arl1, Arl2, Arl4, Arl5, Arl6IP1, Arl8, arm, armi, Arms, Arp1, Arp10, Arp2, Arp3, Arp53D, Arp6, Arp8,
Arpc1, Arpc2, Arpc3A, Arpc4, Arpc5, arr, Ars2, Art1, Art3, Art4, Art7, Art8, Arts, aru, Arv1, arx, Asap, Asator, Asciz, asf1, ash1, ash2, Ask1, asl, AsnRS,
AsnRS-m, AsnS, asp, Asph, ASPP, AspRS, AspRS-m, asrij, asRNA:ASTR, asRNA:CR11538, asRNA:CR42254, asRNA:CR42547, asRNA:CR42871, asRNA:CR43243, asRNA:CR43257, asRNA:CR43425, asRNA:CR43463, asRNA:CR43467, asRNA:CR43469, asRNA:CR43470, asRNA:CR43481, asRNA:CR43629, asRNA:CR43683, asRNA:CR43730, asRNA:CR43786,
asRNA:CR43833, asRNA:CR43864, asRNA:CR43889, asRNA:CR43933, asRNA:CR43957, asRNA:CR43964, asRNA:CR44019, asRNA:CR44029, asRNA:CR44030, asRNA:CR44031, asRNA:CR44053, asRNA:CR44067, asRNA:CR44095, asRNA:CR44107, asRNA:CR44114, asRNA:CR44168, asRNA:CR44169, asRNA:CR44291, asRNA:CR44340, asRNA:CR44367, asRNA:CR44368, asRNA:CR44375, asRNA:CR44381, asRNA:CR44390, asRNA:CR44429,
asRNA:CR44431, asRNA:CR44512, asRNA:CR44653, asRNA:CR44724, asRNA:CR44793, asRNA:CR44807, asRNA:CR44843, asRNA:CR44850, asRNA:CR44866, asRNA:CR44872, asRNA:CR44892, asRNA:CR44959, asRNA:CR44960, asRNA:CR44969, asRNA:CR44972, asRNA:CR44976, asRNA:CR44982, asRNA:CR44989, asRNA:CR44996, asRNA:CR45008, asRNA:CR45009, asRNA:CR45028, asRNA:CR45108, asRNA:CR45121, asRNA:CR45126,
asRNA:CR45131, asRNA:CR45132, asRNA:CR45133, asRNA:CR45134, asRNA:CR45135, asRNA:CR45142, asRNA:CR45162, asRNA:CR45175, asRNA:CR45257, asRNA:CR45264, asRNA:CR45281, asRNA:CR45479, asRNA:CR45481, asRNA:CR45518, asRNA:CR45525, asRNA:CR45612, asRNA:CR45623, asRNA:CR45714, asRNA:CR45778, asRNA:CR45806, asRNA:CR45828, asRNA:CR45865, asRNA:CR45873, asRNA:CR45874, asRNA:CR45891,
asRNA:CR45895, asRNA:CR45907, asRNA:CR45912, asRNA:CR45925, asRNA:CR45928, asRNA:CR45929, asRNA:CR45969, asRNA:CR46005, asRNA:CR46029, asRNA:CR46067, asRNA:CR46070, asRNA:CR46082, asRNA:CR46093, asRNA:CR46097, asRNA:CR46104, asRNA:CR46107, asRNA:CR46262, asRNA:CR46263, ast, AstA-R1, AstC, asun, Asx, Atac1, Atac2,
Atac3, Atat, Ate1, Atet, Atg1, Atg13, Atg14, Atg16, Atg18a, Atg18b, Atg2, Atg3, Atg4a, Atg4b, Atg5, Atg6, Atg7, Atg8a, Atg9, atl, atms, atos, Atox1, ATP6AP2, ATP7,
ATP8A, ATP8B, Atpalpha, ATPCL, ATPsynB, ATPsynbeta, ATPsynC, ATPsynCF6, ATPsynD, ATPsyndelta, ATPsynE, ATPsynF, ATPsynG, ATPsyngamma, ATPsynO, AttD, Atu, Atx2, Atxn7, aub, aurA, aurB, aus, aux, ave,
awd, Axn, axo, Axs, Axud1, B-H1, B4, B52, bab1, bab2, babo, Bacc, baf, bai, Baldspot, ball, bam, Bap170, Bap55, Bap60, barc, bark, barr, baz, bbc,
bbg, BBIP1, BBS1, bbx, bc10, BCAS2, Bcat, bcd, bchs, BckdhA, BckdhB, BCL7-like, bcn92, bdg, Bdp1, bdwf, be, BEAF-32, beag, beat-Ia, beat-IIIc, beg, bel, Bem46, ben,
bero, Best1, Best2, Bet1, Bet3, Bet5, beta'COP, beta-Man, beta-PheRS, beta-Spec, beta4GalNAcTA, beta4GalNAcTB, beta4GalT7, betaCOP, betaggt-I, betaGlu, betaTub56D, betaTub97EF, BG642312, Bgb, bgm, BHD, Bhmt, bi, BI-1,
bic, BicC, BicD, Bicra, BigH1, bigmax, Bin1, bin3, bip1, bisc, Bka, blanks, Blm, Blos1, Blos2, Blos3, Blos4, blot, blow, blp, blw, Bmcp, bmm, BNIP3, bnl,
boca, bocks, BOD1, Boh2, boi, bol, bon, bonsai, Boot, bora, BORCS5, BORCS6, BORCS7, borr, botv, BoYb, br, Br140, brat, Brca2, Brd7-9, Brd8, Bre1, brk, brm,
Brms1, brn, Bro, Brr2, bru2, bru3, Bruce, brun, brv3, BRWD3, brwl, bs, bsd, bsf, Bsg, BTBD9, BtbVII, btd, BthD, Btk, btn, Btnd, btz, Bub1, Bub3,
BubR1, Buffy, bug, Bug22, BuGZ, Bulli, bun, bur, bves, bwa, Bx, Bx42, by, bys, c(2)M, c(3)G, c11.1, c12.1, c12.2, C1GalTA, C3G, ca, Ca-alpha1T, CaBP1, cact,
cactin, cad, Cad87A, Cadps, Caf1-105, Caf1-180, Caf1-55, cag, CAH8, CAHbeta, cal1, CalpA, CalpB, CalpC, Calr, Cals, caly, Cam, CaMKI, CaMKII, Camp, cana, CanB, CanB2, Cand1,
CAP, Cap-D2, Cap-G, Cap-H2, Caper, Capr, caps, capt, capu, car, CASK, casp, Cat, cathD, Catsup, caup, cav, caz, cbc, Cbl, Cbp20, Cbp80, Cbs, cbt, Ccdc114,
CCDC53, Ccdc58, Ccdc85, CCHa1-R, Cchl, Ccm3, CCT1, CCT2, CCT3, CCT4, CCT5, CCT6, CCT7, CCT8, Ccz1, CD98hc, Cda5, CDase, Cdc14, Cdc16, Cdc27, Cdc37, Cdc42, Cdc45, Cdc5,
Cdc50, Cdc6, Cdc7, Cdep, CdGAPr, cdi, Cdk1, Cdk12, Cdk2, CDK2AP1, Cdk4, Cdk5, Cdk7, Cdk8, Cdk9, cdm, Cds, CecC, Ced-12, ced-6, Cen, CenB1A, CenG1A, Cenp-C, Cep135,
Cep164, Cep97, Cerk, cert, cerv, Cf2, Cfp1, Cftr, cg, CG10011, CG10026, CG10038, CG10053, CG10055, CG10062, CG10068, CG10077, CG10098, CG10137, CG10139, CG10147, CG10151, CG10165, CG10171, CG10177,
CG10194, CG10195, CG10209, CG10214, CG10222, CG10232, CG1024, CG10254, CG10265, CG10274, CG10283, CG10286, CG10321, CG10324, CG10332, CG10333, CG10336, CG10338, CG10340, CG10341, CG10343, CG10344, CG10347, CG10348, CG10353,
CG10365, CG10366, CG10375, CG10376, CG10383, CG10395, CG10405, CG10413, CG10417, CG10418, CG10428, CG10431, CG10433, CG10435, CG10444, CG10445, CG10462, CG10465, CG10466, CG10467, CG10470, CG10492, CG10512, CG10516, CG10527,
CG10543, CG10555, CG10561, CG10565, CG10576, CG10581, CG10584, CG10600, CG10602, CG10616, CG10621, CG10628, CG10631, CG10638, CG10646, CG10660, CG10669, CG10674, CG10681, CG10731, CG10737, CG10738, CG1074, CG10747, CG10764,
CG10802, CG10803, CG10804, CG10809, CG10859, CG10863, CG10864, CG10866, CG10874, CG10898, CG1090, CG10903, CG10904, CG10916, CG1092, CG10927, CG10931, CG10936, CG10939, CG10947, CG10948, CG10949, CG10959, CG10962, CG10973,
CG10979, CG10984, CG11007, CG1103, CG11030, CG11034, CG11035, CG11044, CG1105, CG11050, CG11052, CG11076, CG11089, CG11095, CG11109, CG11110, CG11122, CG11123, CG11125, CG11127, CG11134, CG11141, CG11151, CG1116, CG11164,
CG11168, CG11170, CG11178, CG11180, CG11200, CG11247, CG11257, CG11263, CG11267, CG11279, CG11307, CG11309, CG11333, CG11334, CG11342, CG11356, CG11357, CG11360, CG11362, CG11367, CG11396, CG11398, CG11403, CG11409, CG11413,
CG11414, CG11417, CG1142, CG11426, CG11436, CG11444, CG11454, CG11456, CG1146, CG11474, CG11504, CG11523, CG11537, CG11555, CG11560, CG11562, CG11563, CG11583, CG11586, CG11590, CG11593, CG11596, CG11597, CG11601, CG11608,
CG1161, CG11617, CG11638, CG11655, CG11658, CG11674, CG11679, CG11686, CG11699, CG11700, CG11710, CG11714, CG1172, CG11722, CG11723, CG11737, CG11755, CG11756, CG11771, CG11777, CG11779, CG11788, CG11790, CG11791, CG11807,
CG11808, CG11811, CG11815, CG11825, CG11828, CG11837, CG11839, CG11857, CG11858, CG11882, CG11883, CG11885, CG11899, CG11902, CG11906, CG11920, CG11927, CG11961, CG11964, CG11970, CG11975, CG11980, CG11983, CG11986, CG11999,
CG12010, CG12012, CG12016, CG12024, CG12025, CG12054, CG12056, CG12065, CG12075, CG12081, CG12084, CG12091, CG12093, CG12096, CG12099, CG12104, CG12107, CG12112, CG12118, CG12121, CG12123, CG12128, CG12129, CG12155, CG12159,
CG12171, CG12177, CG12182, CG12194, CG12204, CG12206, CG12213, CG12219, CG12236, CG12237, CG12241, CG12253, CG1227, CG12279, CG12288, CG12290, CG12299, CG12301, CG12316, CG12320, CG12321, CG12325, CG1233, CG12341, CG12343,
CG1236, CG12375, CG12379, CG12384, CG1239, CG12391, CG12395, CG12402, CG12477, CG12499, CG12511, CG12520, CG12531, CG12541, CG12547, CG12560, CG12567, CG12576, CG12608, CG12617, CG12643, CG1265, CG12659, CG12698, CG12702,
CG1271, CG12713, CG12728, CG12730, CG12744, CG12746, CG1275, CG12768, CG12769, CG12773, CG12795, CG12811, CG12818, CG12848, CG12849, CG12851, CG12863, CG12868, CG12877, CG12883, CG12895, CG12896, CG12909, CG12926, CG12929,
CG12935, CG12942, CG12945, CG12948, CG12974, CG12986, CG12991, CG13001, CG13003, CG13004, CG13005, CG13012, CG13014, CG13032, CG1307, CG13077, CG13084, CG13085, CG13086, CG13088, CG1309, CG13096, CG13097, CG13117, CG13123,
CG13124, CG13148, CG13151, CG1316, CG1317, CG13170, CG13175, CG13177, CG13185, CG13192, CG13197, CG13204, CG13216, CG13218, CG13220, CG13227, CG13248, CG13252, CG13284, CG13293, CG13295, CG13312, CG13315, CG13319, CG13321,
CG13326, CG13334, CG13339, CG13344, CG13364, CG13365, CG13373, CG13380, CG13384, CG13390, CG13392, CG13398, CG13430, CG1344, CG13445, CG13484, CG13501, CG13506, CG13531, CG1354, CG13551, CG13559, CG13560, CG13585, CG13599,
CG1360, CG13601, CG13603, CG13605, CG13609, CG13623, CG13625, CG13630, CG13631, CG13654, CG13667, CG13671, CG13689, CG13690, CG13692, CG13698, CG13707, CG1371, CG13742, CG13743, CG13748, CG13751, CG13760, CG13766, CG13771,
CG13775, CG13784, CG13806, CG13807, CG13850, CG13868, CG13871, CG13876, CG13887, CG13893, CG13894, CG13896, CG13901, CG13907, CG13912, CG13917, CG13919, CG13926, CG13928, CG13937, CG13949, CG13954, CG13955, CG13970, CG13982,
CG13994, CG14036, CG14043, CG14053, CG1407, CG14073, CG14074, CG14079, CG14085, CG14100, CG14102, CG14104, CG14130, CG14135, CG1416, CG14160, CG14174, CG1418, CG14182, CG14186, CG14194, CG14196, CG14200, CG14207, CG14210,
CG14220, CG14223, CG14229, CG14230, CG14232, CG14244, CG14252, CG14253, CG14270, CG14275, CG14286, CG14292, CG14309, CG14312, CG14314, CG14321, CG14322, CG14339, CG14341, CG14355, CG1440, CG14400, CG14408, CG14411, CG14414,
CG14434, CG14435, CG14440, CG14441, CG14442, CG14450, CG14464, CG14478, CG14480, CG14483, CG14502, CG14543, CG14545, CG14561, CG14562, CG14609, CG14610, CG14613, CG14618, CG14621, CG14629, CG1463, CG14630, CG14641, CG14645,
CG14646, CG14647, CG14650, CG14657, CG14664, CG14667, CG14671, CG1468, CG14683, CG14693, CG14695, CG14696, CG14710, CG14711, CG14712, CG14715, CG14721, CG14722, CG14757, CG14762, CG14764, CG14767, CG14795, CG14803, CG14805,
CG14810, CG14817, CG14818, CG14829, CG14834, CG14852, CG14857, CG1486, CG14860, CG14864, CG14879, CG14882, CG14883, CG14893, CG14903, CG14907, CG1492, CG14965, CG14966, CG14968, CG14969, CG14971, CG14982, CG14985, CG14990,
CG14995, CG15011, CG15012, CG15014, CG15019, CG15024, CG15025, CG15027, CG15073, CG15082, CG15083, CG15084, CG15093, CG15097, CG15098, CG15099, CG15107, CG15111, CG15117, CG15118, CG15120, CG1513, CG15141, CG15160, CG15199,
CG15201, CG15202, CG15208, CG15211, CG15213, CG1523, CG15237, CG15279, CG15306, CG15308, CG15317, CG1532, CG15343, CG15347, CG15356, CG15362, CG15365, CG15375, CG15386, CG15390, CG15404, CG15412, CG1542, CG15435, CG15439,
CG1544, CG15443, CG15445, CG15456, CG15465, CG15482, CG15484, CG15514, CG15517, CG15525, CG15528, CG15533, CG15535, CG15536, CG15544, CG15561, CG15601, CG15611, CG15629, CG15643, CG15653, CG15673, CG15701, CG15706, CG1571,
CG15715, CG15717, CG1572, CG15739, CG15742, CG15743, CG15747, CG1575, CG15771, CG1578, CG15784, CG15812, CG15814, CG1582, CG15820, CG15822, CG15824, CG15861, CG15877, CG15891, CG15908, CG15912, CG15914, CG15916, CG15922,
CG15923, CG15930, CG1598, CG1602, CG1603, CG1607, CG1620, CG1622, CG1628, CG1632, CG1635, CG1636, CG1637, CG1640, CG1647, CG1648, CG1663, CG16700, CG1671, CG16711, CG16717, CG16721, CG16736, CG16753, CG16758,
CG1677, CG16779, CG16787, CG16812, CG16863, CG16865, CG16868, CG16888, CG16890, CG16896, CG16903, CG16935, CG1695, CG16952, CG16953, CG16972, CG16974, CG16985, CG16986, CG16989, CG17002, CG17019, CG1703, CG17059, CG17065,
CG17068, CG17078, CG17110, CG17111, CG17124, CG17127, CG17141, CG17145, CG17162, CG17186, CG17187, CG17202, CG17207, CG17219, CG17224, CG17230, CG17233, CG17249, CG17260, CG17264, CG17266, CG17271, CG17292, CG17294, CG17327,
CG17328, CG17343, CG17361, CG17364, CG1737, CG17375, CG1738, CG17385, CG17486, CG17490, CG17493, CG1750, CG17508, CG17528, CG17544, CG17562, CG17568, CG17570, CG17574, CG17593, CG17597, CG17598, CG17600, CG17625, CG17636,
CG1764, CG17646, CG17648, CG17658, CG17660, CG17681, CG17683, CG17712, CG17717, CG17721, CG17734, CG17746, CG17754, CG17760, CG17776, CG17816, CG17834, CG17841, CG1785, CG17855, CG17883, CG1789, CG17896, CG1792, CG17928,
CG17977, CG17985, CG18004, CG18011, CG18048, CG18081, CG18094, CG1812, CG18135, CG18170, CG18178, CG18213, CG1824, CG18249, CG18259, CG18262, CG18273, CG18278, CG18343, CG1835, CG1840, CG18418, CG18428, CG1847, CG18476,
CG18508, CG18528, CG18547, CG18549, CG18596, CG18599, CG18659, CG18661, CG18731, CG18747, CG18749, CG18766, CG18809, CG18870, CG1888, CG1896, CG1902, CG1907, CG1910, CG1927, CG1943, CG1951, CG1965, CG1971, CG1998,
CG2003, CG2004, CG2006, CG2017, CG2021, CG2059, CG2061, CG2065, CG2076, CG2082, CG2100, CG2116, CG2124, CG2126, CG2129, CG2147, CG2162, CG2182, CG2186, CG2200, CG2201, CG2202, CG2211, CG2217, CG2218,
CG2224, CG2225, CG2246, CG2247, CG2258, CG2260, CG2310, CG2321, CG2493, CG2519, CG2604, CG2608, CG2611, CG2614, CG2617, CG2641, CG2656, CG2685, CG2691, CG2694, CG2698, CG2701, CG2712, CG2736, CG2747,
CG2765, CG2767, CG2790, CG2794, CG2811, CG2818, CG2852, CG2865, CG2875, CG2887, CG2889, CG2906, CG2909, CG2921, CG2924, CG2926, CG2931, CG2972, CG2991, CG2993, CG30001, CG30010, CG30015, CG30016, CG30020,
CG30022, CG30046, CG30059, CG30065, CG30076, CG3008, CG3009, CG30091, CG30094, CG30096, CG30099, CG30100, CG30103, CG30105, CG30108, CG30109, CG30120, CG30122, CG30156, CG30159, CG30161, CG30183, CG30197, CG3021, CG30280,
CG30289, CG30291, CG3032, CG30338, CG30344, CG30349, CG30357, CG3036, CG30373, CG30377, CG30379, CG3038, CG30380, CG30383, CG30389, CG30392, CG30394, CG3040, CG30414, CG30423, CG30427, CG30440, CG3045, CG30466, CG30467,
CG30484, CG30491, CG30496, CG3061, CG3065, CG3071, CG3085, CG31021, CG31038, CG3104, CG31041, CG31064, CG3107, CG31075, CG31098, CG31100, CG31109, CG31122, CG31125, CG31126, CG31141, CG31145, CG31156, CG31174, CG31176,
CG31183, CG31195, CG31211, CG31220, CG31223, CG31224, CG31229, CG31249, CG31259, CG31278, CG31279, CG31287, CG31301, CG31337, CG31342, CG31344, CG31365, CG31368, CG31373, CG31381, CG31388, CG31407, CG31431, CG31441, CG31457,
CG31460, CG31493, CG31495, CG31510, CG31516, CG31522, CG31523, CG31549, CG31550, CG3156, CG31612, CG31626, CG3163, CG31633, CG31635, CG31636, CG31637, CG31638, CG31643, CG3165, CG31650, CG31674, CG31678, CG3168, CG31688,
CG31689, CG31705, CG31710, CG31715, CG31729, CG31743, CG31751, CG31759, CG3176, CG31776, CG31777, CG31789, CG31793, CG31798, CG31800, CG31808, CG31810, CG31821, CG31855, CG31886, CG31898, CG31915, CG31917, CG31922, CG31928,
CG31937, CG31955, CG31957, CG31974, CG3198, CG31998, CG32017, CG32022, CG32024, CG32061, CG32066, CG32069, CG32071, CG32074, CG32075, CG32091, CG32095, CG32100, CG32104, CG32107, CG32109, CG32147, CG32161, CG32163, CG32176,
CG32195, CG32196, CG32202, CG32221, CG3223, CG3224, CG32243, CG32249, CG3225, CG3226, CG32262, CG32263, CG32264, CG32267, CG32276, CG32278, CG32280, CG32281, CG32301, CG32313, CG32344, CG32365, CG32369, CG32407, CG32409,
CG32425, CG32428, CG32436, CG32440, CG32448, CG32452, CG32473, CG32483, CG32485, CG32486, CG32500, CG32512, CG3253, CG32533, CG32536, CG32537, CG32547, CG32554, CG32573, CG32576, CG32579, CG32590, CG32625, CG32638, CG32647,
CG32679, CG32695, CG32700, CG32706, CG32708, CG32756, CG32767, CG3277, CG32772, CG3281, CG32812, CG32813, CG32814, CG32832, CG32856, CG3294, CG32982, CG33017, CG33062, CG3308, CG33080, CG3309, CG33090, CG33093, CG33095,
CG33096, CG33099, CG33107, CG33111, CG33116, CG33144, CG33155, CG33158, CG33169, CG33170, CG33172, CG33177, CG33181, CG33203, CG33217, CG33228, CG33229, CG33230, CG33270, CG33272, CG33282, CG33298, CG33303, CG33307, CG33331,
CG33332, CG33346, CG3335, CG3337, CG33453, CG33459, CG33465, CG33474, CG3348, CG33493, CG33494, CG33506, CG33514, CG33523, CG3356, CG3358, CG33626, CG33632, CG33635, CG33644, CG33645, CG33672, CG33679, CG3368, CG33695,
CG33722, CG3376, CG33775, CG33784, CG33791, CG33792, CG3386, CG33932, CG33941, CG33947, CG33958, CG33964, CG33969, CG33981, CG33995, CG34001, CG34005, CG34007, CG34012, CG34015, CG3402, CG34033, CG34039, CG34054, CG3407,
CG3408, CG34116, CG34117, CG34126, CG34132, CG34133, CG34136, CG34140, CG34150, CG34163, CG34164, CG34174, CG34179, CG34183, CG34199, CG3420, CG34200, CG34203, CG34213, CG34228, CG34231, CG34244, CG34250, CG34253, CG34263,
CG34288, CG34290, CG34299, CG3430, CG34308, CG34310, CG34313, CG34315, CG34325, CG3434, CG34345, CG34347, CG34348, CG34353, CG34355, CG3436, CG3437, CG34370, CG34376, CG34396, CG34408, CG34417, CG34447, CG34457, CG34459,
CG3448, CG3500, CG3505, CG3511, CG3520, CG3527, CG3529, CG3534, CG3548, CG3552, CG3556, CG3558, CG3566, CG3587, CG3589, CG3594, CG3603, CG3609, CG3610, CG3618, CG3625, CG3626, CG3631, CG3632, CG3634,
CG3638, CG3651, CG3652, CG3655, CG3662, CG3663, CG3698, CG3702, CG3703, CG3704, CG3719, CG3726, CG3732, CG3735, CG3740, CG3744, CG3748, CG3760, CG3764, CG3770, CG3776, CG3777, CG3788, CG3792, CG3793,
CG3803, CG3808, CG3815, CG3817, CG3823, CG3829, CG3847, CG3857, CG3860, CG3862, CG3894, CG3902, CG3907, CG3909, CG3918, CG3919, CG40006, CG4004, CG40045, CG40191, CG4022, CG40228, CG4036, CG4041, CG4042,
CG4045, CG40470, CG40472, CG4049, CG4069, CG4074, CG4080, CG4098, CG4101, CG41099, CG41128, CG4119, CG4174, CG4186, CG4199, CG4210, CG42232, CG42233, CG42238, CG42239, CG42240, CG42245, CG42258, CG42260, CG42268,
CG42271, CG4230, CG42304, CG42306, CG42307, CG42324, CG42326, CG42327, CG42331, CG42336, CG42340, CG42353, CG42360, CG42361, CG42365, CG42371, CG42372, CG42374, CG42375, CG42376, CG42379, CG4238, CG42380, CG42381, CG42382,
CG4239, CG42391, CG42394, CG42445, CG42455, CG42488, CG42495, CG42496, CG42497, CG42500, CG42507, CG42512, CG42516, CG42518, CG42524, CG42526, CG42534, CG42535, CG42536, CG42542, CG42553, CG42554, CG42557, CG42558, CG42559,
CG42560, CG42561, CG42564, CG42568, CG42588, CG4259, CG42613, CG42637, CG42663, CG42671, CG42673, CG42674, CG42676, CG42680, CG4269, CG42694, CG42697, CG42699, CG42700, CG42709, CG42711, CG42714, CG42724, CG42726, CG42727,
CG42740, CG42741, CG42747, CG42749, CG4278, CG42788, CG42806, CG4281, CG42810, CG42813, CG4282, CG42832, CG42833, CG42837, CG4287, CG4291, CG4293, CG4294, CG4297, CG4301, CG43051, CG43062, CG43066, CG43072, CG43074,
CG43102, CG43124, CG4313, CG43155, CG43163, CG43175, CG4318, CG43190, CG43191, CG43210, CG43229, CG43273, CG43293, CG43295, CG43317, CG4332, CG43324, CG43341, CG43342, CG43345, CG43346, CG43348, CG43367, CG4338, CG4360,
CG4364, CG43658, CG43736, CG43737, CG43739, CG43759, CG43783, CG43795, CG43796, CG43844, CG43845, CG43867, CG43886, CG4390, CG43954, CG43968, CG44000, CG44001, CG44002, CG44040, CG44088, CG44194, CG4424, CG44242, CG44249,
CG44286, CG44303, CG44325, CG4440, CG44422, CG4452, CG44532, CG4455, CG4456, CG4459, CG4476, CG44774, CG44836, CG44838, CG4496, CG4497, CG4502, CG45049, CG45060, CG45061, CG45069, CG45084, CG45085, CG45086, CG45087,
CG45088, CG45089, CG45092, CG45099, CG45100, CG45101, CG4511, CG45218, CG45263, CG4537, CG45428, CG4553, CG4554, CG45544, CG4558, CG4570, CG4572, CG4592, CG4593, CG4596, CG4598, CG4610, CG4611, CG4612, CG4615,
CG4619, CG4622, CG4627, CG46280, CG46281, CG4629, CG4630, CG46303, CG46306, CG46309, CG46310, CG46311, CG46312, CG46315, CG46319, CG46320, CG46321, CG46339, CG4645, CG4646, CG4658, CG4676, CG4678, CG4679, CG4686,
CG4707, CG4730, CG4733, CG4751, CG4768, CG4789, CG4806, CG4820, CG4822, CG4829, CG4853, CG4854, CG4860, CG4866, CG4872, CG4880, CG4882, CG4887, CG4896, CG4911, CG4914, CG4927, CG4928, CG4935, CG4942,
CG4949, CG4951, CG4968, CG4970, CG4972, CG4975, CG4984, CG4991, CG5003, CG5004, CG5013, CG5021, CG5026, CG5033, CG5039, CG5043, CG5056, CG5065, CG5068, CG5080, CG5087, CG5098, CG5104, CG5112, CG5114,
CG5116, CG5126, CG5131, CG5149, CG5151, CG5174, CG5180, CG5191, CG5196, CG5199, CG5214, CG5235, CG5245, CG5250, CG5254, CG5262, CG5273, CG5274, CG5276, CG5281, CG5290, CG5292, CG5321, CG5323, CG5327,
CG5335, CG5339, CG5346, CG5359, CG5382, CG5388, CG5390, CG5399, CG5412, CG5439, CG5445, CG5446, CG5447, CG5455, CG5466, CG5478, CG5498, CG5500, CG5504, CG5510, CG5515, CG5516, CG5521, CG5532, CG5535,
CG5541, CG5543, CG5555, CG5567, CG5569, CG5592, CG5608, CG5611, CG5641, CG5653, CG5664, CG5674, CG5676, CG5704, CG5707, CG5708, CG5715, CG5721, CG5726, CG5742, CG5746, CG5757, CG5758, CG5767, CG5776,
CG5787, CG5793, CG5800, CG5805, CG5808, CG5815, CG5823, CG5828, CG5835, CG5846, CG5850, CG5854, CG5861, CG5877, CG5880, CG5885, CG5886, CG5888, CG5902, CG5913, CG5916, CG5934, CG5946, CG5953, CG5958,
CG5961, CG5973, CG5989, CG6000, CG6005, CG6006, CG6013, CG6015, CG6023, CG6028, CG6040, CG6051, CG6066, CG6073, CG6083, CG6094, CG6106, CG6126, CG6153, CG6154, CG6163, CG6171, CG6178, CG6179, CG6180
